GO term: DNA synthesis involved in UV-damage excision repair
Species: Candidozyma auris
Database: Gene Ontology annotations
Description: Any DNA synthesis that is involved in UV-damage excision repair.
Identifier: GO:1904161
Synonyms: DNA synthesis involved in UV-damaged DNA endonuclease-dependent excision repair; DNA synthesis involved in UVDE-dependent excision repair; DNA synthesis involved in UVER
Parent terms: is a DNA synthesis involved in DNA repair; part of UV-damage excision repair
Aspect: biological process
Evidence codes: IEA electronic annotation

Genes annotated directly (2):
- B9J08_001960: acts upstream of or within, IEA
- B9J08_004301: acts upstream of or within, IEA
